R-loop processing
Saccharomyces cerevisiae S288C, Gene Ontology annotations

A DNA metabolic process that results in the disassembly of R-loops. R-loops are three-stranded nucleic acid structures consisitng of an RNA:DNA heteroduplex and a looped-out non-template strand. Aberrant formation and persistence of R-loops block transcription elongation and cause DNA damage. Mechanisms that resolve R-loops are essential for genome stability.

Identifier: GO:0062176
Synonyms: R-loop disassembly
Parent terms: is a chromatin remodeling
Aspect: biological process
Evidence codes: IDA direct assay; IGI genetic interaction; IMP mutant phenotype

Genes annotated directly (6):
- XRS2 (Xrs2p): involved in, IDA PMID:31537797
- RNH201 (ribonuclease H2 catalytic subunit RNH201): acts upstream of or within, IGI with RNH1 PMID:27938663
- MRE11 (MRX complex nuclease subunit): involved in, IDA PMID:31537797
- SEN1 (DNA/RNA helicase SEN1): acts upstream of or within, IMP PMID:34294712
- RAD50 (MRX complex DNA-binding subunit): involved in, IDA PMID:31537797
- RNH1 (RNA-DNA hybrid ribonuclease): acts upstream of or within, IGI with RNH201 PMID:27938663 | involved in, IMP (occurs in chromatin) PMID:41236927
